ARRB1 (Homo sapiens): relations recorded in MSigDB transcription factor motif sets

ARRB1 has its expression controlled by ALX1; PAX4; TRAF4; VSX1.